# Hematopoietic K-562 BTO:0000664 6h P003685-1

Organism: Homo sapiens
Source: Enrichr library ProteomicsDB 2020
Set type: proteins with high abundance in a cell line or tissue by mass spectrometry
Resource: https://www.proteomicsdb.org/

Genes (173):
CCT5, CCT8, DDX5, MAGEA1, HIKESHI, TRMT2A, BARD1, PSMD12, CTU1, SAMSN1, AHSG, RPS11, MANSC4, TPCN1, CCT3, SREBF2, RPL8, NOC2L, SNAP29, MAGOH, CLIC2, ITGB8, RPS27, NTMT1, WNK2,
RPL18A, BLVRB, PTMA, RAB27A, AHDC1, DIMT1, CBFA2T2, MRPL43, DCD, HNRNPD, NUCLEOLIN, UBE2L3, FSCN1, SRSF7, ZNF428, SET, DPY30, FCER1G, STMN2, LATS1, SNRPD2, FBXO11, STARD13, CDC45, ALG8,
GLUL, ERAL1, PGAM5, LYST, CDO1, MAPK1, RBM14, PRDX1, HMBS, POLR1G, PHF21A, CHPT1, CCDC134, CORO7, RNF138, EEIG2, USP40, TNRC6C, RPS25, PLXNA2, GTSF1, POLI, SERBP1, PPIL1, TXNDC9,
ATP5F1D, C2orf72, ZBTB25, RLIG1, YOD1, CSNK2B, RANBP1, TFPI, CASZ1, MANSC1, APRT, PA2G4, CMPK2, RAN, RGL2, SPTA1, RPL10, UQCC6, EVI5, RPL7, NUDC, SENP6, TOMM34, DDX21, RPS14,
SIK2, RPL35A, TPMT, STRAP, SNX14, EIF3I, RANGAP1, BCOR, MLLT11, TCP1, PRDX6, EIF2S1, RBMX, PKLR, EXOSC3, TIMM13, RPL23A, NUP214, CCT7, MAPK15, NPM1, TMEM9, UBAC1, TNRC18, GTF2IRD1,
TBX3, RPS20, PRPS1, RTTN, TXNL1, PDYN, LMTK2, SRSF1, ARHGAP39, SUB1, CIRSR, APOBEC3B, MAPRE1, TSEN15, MRTO4, HNRNPU, SBDS, TRERF1, TTC21B, H4C9, RBBP4, UROD, RPL19, PHF19, RPL27A,
HNRNPA2B1, UQCC4, PPIL2, PHF12, SNRPF, RPL22, ADAT1, FEN1, YAF2, CMBL, KDM6A, SNRNP35, CCT4, MAGEB2, ZBTB2, GSTO1, EPC1, NDEL1, RPS18, LARP6, FAAP100, MCTS1, REST
